NAD+ kinase activity
Arabidopsis thaliana, Gene Ontology annotations

Catalysis of the reaction: ATP + NAD+ = ADP + H+ + NADP+.

Identifier: GO:0003951
Synonyms: NAD kinase activity
Parent terms: is a kinase activity; is a phosphotransferase activity, alcohol group as acceptor
Aspect: molecular function
Evidence codes: IBA biological aspect of ancestor; IDA direct assay; IEA electronic annotation

Genes annotated directly (4):
- NADK3 (NAD(H) kinase 3): enables, IDA PMID:15347288
- NADK1 (NAD kinase 1): enables, IDA PMID:15711971; IEA; IBA
- AT1G04280 (P-loop containing nucleoside triphosphate hydrolases superfamily protein): enables, IDA PMID:31554701; IEA; IBA
- NADK2 (NAD kinase 2): enables, IDA PMID:15247403; IEA; IBA
